Organism: Caenorhabditis elegans
Source: WormBase anatomy annotations

Genes expressed here (5):
- egl-18 (Putative transcription factor egl-18): WBPaper00004833
- elt-6 (Transcription factor elt-6): WBPaper00004833
- hcp-3 (Histone H3-like centromeric protein hcp-3): uncertain, WBPaper00005281
- hlh-2 (Helix-loop-helix protein hlh-2): WBPaper00002826
- ten-1 (EGF-like domain-containing protein;Teneurin-1;Tox-GHH domain-containing protein): WBPaper00025239

Genes expressed here: WBPaper00040986 (30):
- aptf-4 (Transcription factor aptf-4)
- attf-2 (AT hook Transcription Factor family)
- B0310.2 (C2H2-type domain-containing protein;Putative zinc finger protein B0310.2)
- ceh-43 (Homeobox domain-containing protein;Homeobox protein ceh-43)
- cnd-1 (Neurogenic differentiation factor 1)
- egl-27 (Egg-laying defective protein 27;GATA-type domain-containing protein)
- eor-1 (C2H2-type domain-containing protein;Zinc finger protein)
- F16B12.6 (DUF7747 domain-containing protein)
- fkh-4 (Forkhead box protein fkh-4)
- hlh-26 (Helix-loop-helix protein 26)
- irx-1 (Putative iroquois-class homeodomain protein irx-1)
- isw-1 (Chromatin-remodeling complex ATPase chain isw-1)
- lin-13 (Zinc finger protein lin-13)
- lsy-27 (Zinc finger protein lsy-27)
- mab-5 (Homeobox protein mab-5)
- mep-1 (MOG interacting and ectopic P-granules protein 1)
- mml-1 (BHLH domain-containing protein;Protein WBSCR14 homolog)
- myrf-2 (Myelin regulatory factor homolog 2, N-terminal)
- nhr-2 (Nuclear hormone receptor family member nhr-2)
- sdc-2 (Sex determination and dosage compensation protein sdc-2)
- sdz-28 (BTB domain-containing protein)
- sdz-38 (C2H2-type domain-containing protein)
- skr-8 (Skp1-related protein)
- sup-37 (C2H2-type domain-containing protein)
- swsn-7 (ARID domain-containing protein;SWI/SNF chromatin remodeling complex subunit swsn-7)
- T22C8.3 (C2H2-type domain-containing protein)
- tbx-11 (Putative T-box protein 11)
- tlp-1 (Zinc finger protein tlp-1)
- unc-130 (Forkhead box protein unc-130)
- ZK185.1 (C2H2-type domain-containing protein;Coiled-coil domain-containing protein 52)

Structure: ABprapap
embryonic cell
Identifier: WBbt:0006678
Parent terms: is a embryonic cell
